myosin light chain binding
Danio rerio, Gene Ontology annotations

Binding to a light chain of a myosin complex.

Identifier: GO:0032027
Parent terms: is a myosin binding
Aspect: molecular function
Evidence codes: IEA electronic annotation

Genes annotated directly (1):
- spata6 (spermatogenesis associated 6): enables, IEA
